Organism: Mus musculus
Source: Gene Ontology annotations
Aspect: biological process
Evidence codes: IMP mutant phenotype

Genes annotated directly (1):
- Cfh (complement component factor h): acts upstream of or within, IMP (has input Hspd1) PMID:26149919

Further genes annotated to more specific terms (146):
Aars2 Angel1 Angel2 Aurkaip1 Cdk5rap1 Chchd1 Dap3 Dars2 Ears2 Elac2 Fastk Fastkd1 Fastkd2 Fastkd3 Fastkd5 Foxo3 Gadd45gip1 Gars1 Gatb Gatc Gfm1 Gfm2 Gtpbp3 Hars2 Hsd17b10
Iars2 Lars2 Lrpprc Mettl8 Mrpl1 Mrpl10 Mrpl11 Mrpl12 Mrpl13 Mrpl14 Mrpl15 Mrpl16 Mrpl17 Mrpl18 Mrpl19 Mrpl2 Mrpl20 Mrpl21 Mrpl22 Mrpl23 Mrpl24 Mrpl27 Mrpl28 Mrpl3 Mrpl30
Mrpl32 Mrpl33 Mrpl34 Mrpl35 Mrpl36 Mrpl37 Mrpl38 Mrpl39 Mrpl4 Mrpl40 Mrpl41 Mrpl42 Mrpl43 Mrpl44 Mrpl45 Mrpl46 Mrpl47 Mrpl48 Mrpl49 Mrpl50 Mrpl51 Mrpl52 Mrpl53 Mrpl54 Mrpl55
Mrpl57 Mrpl58 Mrpl9 Mrps10 Mrps11 Mrps12 Mrps14 Mrps15 Mrps16 Mrps17 Mrps18a Mrps18b Mrps18c Mrps2 Mrps21 Mrps22 Mrps23 Mrps24 Mrps25 Mrps26 Mrps27 Mrps28 Mrps30 Mrps31 Mrps33
Mrps34 Mrps35 Mrps5 Mrps6 Mrps7 Mrps9 Mrrf Mterf1a Mterf1b Mterf2 Mtg2 Mtif2 Mtif3 Mto1 Mtpap Mtres1 Mtrf1 Mtrf1l Mtrfr Pnpt1 Polrmt Prorp Ptcd3 Qrsl1 Rars2
Rpusd4 Sars2 Slc25a33 Slirp Supv3l1 Tbrg4 Tefm Tfam Tfb1m Tfb2m Trit1 Trmt10c Trmt5 Trmu Trnt1 Trub2 Tsfm Tufm Twnk Wars2 Yars2

GO term: mitochondrial gene expression
The process of transcribing and translating the mitochondrial genome (mtDNA) to produce at least a subset of oxidative phosphorylation (OXPHOS) proteins, 2 rRNAs, and mitochondrial tRNAs, which are critical for ATP production. Protein maturation is included when required to form an active form of a product from an inactive precursor form.
Identifier: GO:0140053
Parent terms: is a gene expression
Child terms with annotated genes: mitochondrial RNA processing (27); mitochondrial transcription (12); mitochondrial translation (109)
